# interleukin-23 complex

Organism: Homo sapiens
Source: Harmonizome dataset COMPARTMENTS Text-mining Protein Localization Evidence Scores
Set type: cellular component
Association: protein-cellular component associations from automated text-mining of biomedical literature
Measurement: association by text-mining

A protein complex that is composed of an interleukin-23 alpha (p19, product of the IL23A gene) and an interleukin-12 beta (p40, product of the IL12B gene) subunit and is secreted into the extracellular space. (Gene Ontology, GO_0070743)

Genes (422):
CDKN2D, CDKN2A, IL23A, IL12B, IL12RB1, NSG2, CD4, IFNGR2, SERPINH1, IL1B, IFNGR1, TP53, CD40, CDKN1A, CD86, CDK4, TNF, CSF2, IL10, CDKN2C, PLVAP, CD80, CXCL10, MDM2, CD83,
CDK6, REL, TLR2, TNIP1, CD40LG, HNRNPD, IL23R, NKX2-3, IFNG, IL12RB2, IL1A, TLR4, DECR1, CCL3, NAPSA, CCL20, CDKN2B, STAT4, POLDIP3, TNFAIP3, NELFCD, IL2, TRAF3IP2, CXCL9, CDKN1C,
TBX2, STAT1, STAT3, BMI1, IRGM, CCL2, RNF114, IFNA1, EBI3, CCL5, TYK2, CDK2, CCND1, IL27, FBXL19, AK6, STMN1, IRF1, EIF3H, NOD2, S100A13, RPSA, HRAS, HLA-C, TGFB1,
IL18R1, IFIH1, TNFSF15, TNFRSF1B, CCL4, AKT1, IL4, IL17A, CDKAL1, CENPV, ERAP1, IL1RN, PTPN22, IL12A, IL22, CCND2, RAC2, IL10RB, IL18, CDKN2AIP, TLR3, CXCL5, ATG16L1, ICAM1, RFC2,
ZNF816, FOXP3, NFKBIA, IRF5, CCR6, TBX3, LCE3D, CXCL3, YTHDF3, EIF1B, ANKFN1, CAPSL, CEACAM21, EFHB, BTNL2, SUMO4, BLTP3A, RAC1, IL2RA, RAC3, CCL8, IL4R, CXCL2, IL17C, CCL11,
MYD88, NOS2, IFNB1, IL1R2, TNFRSF1A, CARD9, IRF8, TBX21, RFC3, RFC5, RFC4, CXCL1, NFKBIL1, KRT5, MXRA5, TAF5L, DEFB104A, JAK2, LAIR2, RB1, CDK7, YDJC, IL9, TIPE3, TMEM39A,
LCE3B, LCE3C, CYBB, HLA-A, ADAM33, COXFA4L2, TLR5, CCL27, RFC1, CDKN1B, TLR7, IL1R1, NRAS, IL18RAP, PRDM1, RABL6, KRAS, CCND3, LTA, CXCL11, ZIK1, IL17F, CLEC16A, RORC, IL10RA,
S100A7, NOXO1, ETS2, ITGAM, NFIL3, NPM1, BCL6, STMN2, IL27RA, GATA3, NOX1, DUOX1, IL2RG, CCL13, PTPN2, USP49, PTEN, NKX2-1, IL13RA1, LAIR1, GNA12, ANK1, SKP2, JUN, PIP4K2C,
OAS2, DLG5, IFNLR1, MAPK1, CDK1, TLR6, CIB1, SYT1, IL21, MTA1, IL6, CCR7, FGF1, IFNA17, CTLA4, ELOVL6, PCNA, TLR1, DMTF1, DUOX2, ATM, ROS1, SOCS3, ECM1, FLT3,
ZMIZ1, ARPC2, OAS1, IRAK4, LGALS3, SKP1, E4F1, MIR187, PHF11, TLR9, CCL22, LCE3A, NOXA1, TNFSF4, IFNL2, NCF4, TLR8, SOCS1, VEGFA, GPR62, PAN2, OSTC, CCNE1, FRS3, ADGRE1,
CKS2, IL17RD, AIRE, CD79A, EGFR, ZNF354A, LCK, CARD17P, CXCR2, CCL17, IFNA21, ACKR3, NFKB1, XCL2, NXT1, ARL15, HAVCR2, FNDC3B, NOX4, HMGA2, SRC, TSLP, ZC3H12A, CEBPB, S100A12,
HLA-B, DSC2, PSMC4, CCNF, TMEM123, PRKCQ, ARPC5, THADA, ICOSLG, LHFPL6, CCL24, COG6, RETNLB, CCNH, CX3CL1, TNFAIP6, MBP, MYC, MS4A2, IL15RA, CDC25B, DSC3, GLB1, DPP10, IFNA2,
CCL19, OLIG3, LANCL1, NUMBL, IL6R, RPP40, NCR3, ORMDL3, IL6ST, CCR5, CASP3, IFNA10, PTP4A3, SLC2A10, IFNA8, PILRA, MIR21, TBKBP1, PIBF1, TLR10, AKIRIN2, CD274, CLEC5A, UNC93B1, IER2,
NKG7, CITED2, PDGFRB, IGLV2-8, HTR2B, LMCD1, TNFAIP1, PTTG1, IL32, RHBDF1, SLC34A1, ADAM21, MUC19, GADD45B, CUL1, PTGS2, IL2RB, LY75, MX1, ADAD1, CSF3, CCL15, IRAK3, ALK, PDGFB,
BCL2A1, HOXD9, MSR1, TNFSF8, TGFB2, SH2B3, RELA, SERPINA2, KCNG1, CXCR3, PTGER4, ZBTB16, LRFN2, DEFB104B, SOX2, BLTP1, PHACTR4, NUTM1, TRAT1, JDP2, IFNA13, PTPN11, SLAMF7, ATL2, RSAD2,
BRMS1, AK5, SAMD9L, NOTCH1, TRAC, RUNX3, SCAF11, BRMS1L, CCNB1, PAX4, TRERF1, TAGAP, RAD1, ELAVL1, TMSB10, PSMC6, KIF21B, BACH1, MYCN, BCL2L12, TGM6, EIF5A2, FAM170A, TERT, CXCL12,
MRC1, PSMB2, FCRL4, REG1B, CCNY, HOXA9, PDE11A, RUNX1, RBL2, LAMP3, NUDT9, OASL, SFN, CARD14, SEMA6D, PTPN18, KLRD1, TGFBR2, ELF4, CD209, LAG3, CD5L
